PHCR(WBbt:0004118)
Caenorhabditis elegans, WormEnrichr library Anatomic Associations WormBase 2018

Set type: genes associated with an anatomical structure

Genes (15):
- ceh-14 (LIM/homeobox protein ceh-14)
- dkf-1 (Serine/threonine-protein kinase dkf-1)
- dop-1 (Dopamine receptor 1)
- eat-4 (Major facilitator superfamily (MFS) profile domain-containing protein;putative vesicular glutamate transporter eat-4)
- flp-11 (SPLDEEDFAPESPLQ-amide)
- ida-1 (Receptor-type tyrosine-protein phosphatase-like ida-1)
- mab-23 (DM domain-containing protein mab-23)
- ncr-1 (NPC intracellular cholesterol transporter 1 homolog 1)
- plr-1 (putative E3 ubiquitin-protein ligase plr-1)
- ptl-1 (Microtubule-associated protein)
- rcan-1 (Calcipressin-like protein)
- srab-12 (Serpentine Receptor, class AB (class A-like))
- tmc-1 (Transmembrane channel-like protein 1)
- unc-73 (CRAL-TRIO domain-containing protein;DH domain-containing protein;Rho guanine nucleotide exchange factor 26;Triple functional domain protein)
- unc-9 (Innexin;Innexin unc-9)
